# Skin - Endothelial cells (cell type enriched in tissue)

Organism: Homo sapiens
Source: Human Protein Atlas

Genes (167):
PCDH17, TRAK2, TRIQK, GIMAP4, DOK5, PXK, FLT1, TRIB2, PKN3, SPRED2, TCIRG1, STON1, CDC42BPA, ADGRL4, CTBP2, KL, INPP4A, ARAP3, WWTR1, FGF7, LEPROT, FRMD3, MECOM, SLC1A1, FHL5,
ZNF385D, TSPAN12, SOCS2, RAB3C, NOTCH4, DGKE, SLC35G2, FMNL2, ARHGEF2, ROCK1, MYCT1, CNN3, HDGFL3, UBR1, FEZ2, ZNF22, FCHSD2, MPDZ, SHROOM1, SAV1, NR5A2, WSB1, DIPK2B, SELP, RUNX2,
STX2, PPP2R3C, MTUS1, PTK2, MCTP1, ANO2, DNAL1, GOLGA8M, CALCRL, SCARF1, ZNF239, THSD7A, STARD13, KLHL5, LIN7A, TMEM255B, HDX, HYCC1, NR2F2, IL3RA, SMAD9, PGM2L1, PABPC4L, FOXP1, GRAMD1A,
CSGALNACT1, HOXB4, TBC1D8B, SLC35D2, A2M, MYO15B, TMTC1, CCDC85A, RAMP3, ARHGEF15, STXBP1, ADGRF5, EDA2R, PALM2AKAP2, PLSCR1, CPNE8, DPY19L1, CYYR1, CFAP36, ZNF366, SEC23A, ANGEL1, ST6GALNAC3, PHC1, MGAT4A,
SGCB, TMEM230, SPECC1L, USP35, RDX, PRCD, CFI, CRIM1, ROCK2, SPRED1, EPS8, RAB8B, PRRG1, ATP8B4, KLF7, SPATA6, ELK3, TDRD10, DNAJC10, RGL3, ARMCX3, FNDC3B, S1PR1, NEK1, SULT1C4,
EPOR, NEDD9, CPLX1, CCL16, HOXD3, FNDC3A, ZNF454, SHROOM4, ADCY4, TIE1, SHANK3, RAPGEF3, NPDC1, ERG, DPY19L2, LPP, AGMO, GNA14, TMEM100, WWC2, CCRL2, LRCH2, ZBTB10, ATP11C, CLEC1A,
SLFN11, DPYD, RASGRF2, LDB2, GIMAP5, VEZF1, GLIS3, SEC14L1, MAPK12, FLOT1, ESAM, CCPG1, CEP112, STARD3NL, SGIP1, ANGPT2, PDE3A
